# low-density lipoprotein particle

Organism: Xenopus laevis
Source: Gene Ontology annotations
Aspect: cellular component
Evidence codes: IEA electronic annotation

A lipoprotein particle, rich in cholesterol esters and low in triglycerides that is typically composed of APOB100 and APOE and has a density of 1.02-1.06 g/ml and a diameter of between 20-25 nm. LDL particles are formed from VLDL particles (via IDL) by the loss of triglyceride and gain of cholesterol ester. They transport endogenous cholesterol (and to some extent triglycerides) from peripheral tissues back to the liver.

Genes annotated directly (1):
- apoc2.L (apolipoprotein C-II L homeolog): part of, IEA

Identifier: GO:0034362
Synonyms: LDL complex; LDL particle; low-density lipoprotein complex
Parent terms: is a plasma lipoprotein particle
